Organism: Homo sapiens
Source: ChEA3 tissue library, breast
Content: genes co-expressed with the factor in samples of this tissue

Co-expressed genes (300):
ZNF83, N4BP2L2, MDM4, NPHP3, ZBTB37, ZNF514, ZNF841, CFAP44, BRWD1, DIP2A, ZNF518A, ZNF33A, ZNF117, ZNF528, HERC1, MON2, DMTF1, ZNF84, CCNT2, RGPD6, ZKSCAN1, ZNF43, CHD6, PATJ, TSC1,
ATOSA, SENP6, NPIPB4, DDX17, GTF2IRD2B, ALG13, PCMTD2, LRRC37A2, TAF1, PCGF3, NAIP, ZNF761, VPS13B, PHC3, MGA, ZNF280D, TRAF5, MLPH, ZNF91, XIAP, ARSG, GOLGA2P5, POGZ, ZNF808, TIA1,
SMG1P3, UBN2, SMG1, NHLRC3, CHD2, ADGRV1, ABCA5, ZNF443, RP11-488L18.4, ZNF700, LRIG2, MGAT4A, VMP1, ATAD2B, SCAF11, ZNF417, ZNF564, CLEC2D, ZC3H11A, BMS1P1, ZNF440, LDLRAD4, RNF213, SMG1P1, ZMYM2,
WSB1, AHSA2P, RBM5, ENOSF1, PARP6, PLEKHH2, SPICE1, POLI, CCSER1, AP000769.1, ZNF701, MPV17L, ZNF736, RAB11FIP1P1, BIRC6, HERC2P9, ATXN1, SREK1, ZMAT1, INO80D, ZDHHC17, RNF115, RP11-1023L17.1, TTC6, SETX,
RBM6, USP34, SF3B1, ASH1L, BLTP1, ALMS1, ZNF292, OGA, THADA, PDXDC2P, MCM9, OGT, ZNF708, BAZ2B, TOGARAM1, ATG2B, TTC3, STK36, TTLL3, TRIM66, STAT2, AF011889.5, ARID2, ACAD11, ZNF140,
ZNF254, AGO4, GABPB2, ZNF587, DMXL2, NPIPB5, ZNF75D, SPATA13, ZNF525, CTD-2245F17.3, SMIM14, GOLGA8N, ZFP30, DGKH, AVIL, ZNF337, CH17-64J14.4, EPC1, RICTOR, CA5B, NR2C2, ZNF767P, TNRC6A, ZNF251, ZNF682,
ZNF37BP, NFAT5, REV1, SMG1P4, NBPF12, RBM39, WASH5P, ZNF641, STX16-NPEPL1, SECISBP2, ZFYVE16, ARSD, CEP95, SYTL2, SPG11, SYNE2, RALGAPA1, NBPF15, RANBP17, DOCK8, PLGLB1, SHPRH, VPS13C, NPIPA1, RP11-33B1.1,
CNOT2, CLK1, RP11-124L9.2, ZNF814, USP8, THUMPD1, NKTR, DOP1A, FRYL, ZNF587B, ZNF875, ICA1, DPY19L3, NBPF10, ZNF789, MRTFB, ZNF776, XRN1, CCDC170, ZNF33B, GOLGA8A, TTC14, ZNF451, TRPM7, INPP4B,
ZNF141, ARHGEF38, REV3L, MYB, SKIL, SLC35E2B, TPM3P9, SZT2, ZBTB1, HEATR5B, ABI2, NBPF26, SDHAP1, ZNF780B, SCAI, VN1R53P, ZNF480, CSAD, ZNF621, ZNF765, DCAF16, DMXL1, AP000347.2, ZFP14, MED13,
ZDHHC21, SNX29, EVL, C1QTNF6, RREB1, DDX6, CCDC191, MSI2, ZNF836, ZFP90, RP11-568K15.1, SLC25A36, DNAH5, ARHGAP12, RSRP1, ZNF586, CFLAR, UBR5, APPL2, BCLAF3, USF3, ZNF680, RBM12B, EEF2K, ARID1B,
PRPF39, NBPF19, ZNF600, KMT5B, NBPF11, PRICKLE2, ZNF611, PCF11, OCLN, PFN1P2, CCDC14, LRRC37A3, MBD5, GABBR1, ZNF195, ZNF264, PLCB1, AKAP13, TRIM45, ZNF562, VPS13D, FNIP1, PAXBP1, USP32P2, LGALS8,
ZNF862, ATXN7, CREBZF, ZNF107, FAM106DP, PSMD10P1, HELZ, SLC25A16, SLC35A3, KANSL1, ZNF460, EP400P1, LPP, SH3YL1, NEBL, ATP8A1, PRKCH, BPTF, PPP1R12B, GREB1L, MCF2L, BAGE2, EPB41L5, ZNF124, TRIM52

Transcription factor: ZNF160 (zinc finger protein 160)
